asymmetric cell separation after cytokinesis
Schizosaccharomyces pombe, PomBase single-locus phenotype annotations

A cellular process phenotype observed in the vegetative growth phase of the life cycle in which cell separation after cytokinesis is abnormally asymmetric, i.e. cells separate asymmetrically by usually detaching one side of the new ends before the other. Normally, separate symmetrically by detaching both sides of the new ends from each other simultaneously.

Identifier: FYPO:0006899
Synonyms: asymmetric cell separation after cytokinesis during vegetative growth; asymmetric mitotic cytokinetic cell separation; asymmetric septum digestion after cytokinesis
Parent terms: is a abnormal cell separation after cytokinesis

Genes whose perturbation gives this phenotype (1):
- pkd2 (plasma membrane TRP-like calcium ion channel Pkd2): pkd2+ (wild_type, Knockdown, microscopy) PMID:31116668
